Organism: Rattus norvegicus
Source: Gene Ontology annotations
Aspect: biological process
Evidence codes: ISO sequence orthology

Genes annotated directly (1):
- Celsr1 (cadherin, EGF LAG seven-pass G-type receptor 1): acts upstream of or within, ISO

GO term: protein localization involved in establishment of planar polarity
Any process in which a protein is transported to, and/or maintained in, a specific location in a cell that contributes to the establishment of planar polarity.
Identifier: GO:0090251
Synonyms: protein localisation involved in establishment of planar polarity
Parent terms: is a intracellular protein localization; part of establishment of planar polarity
